# abnormal photoreceptor inner segment morphology

Organism: Mus musculus
Source: Mouse Genome Informatics, Mammalian Phenotype annotations of single-gene genotypes

any structural anomaly of the photoreceptor region which contains the machinery of the cell (mitochondria, golgi, endoplasmic reticulum, etc) and where opsin molecules are assembled and passed to be part of the outer segment region

Genes whose perturbation gives this phenotype (30):
- Abcb5 (ATP-binding cassette, sub-family B member 5): Abcb5<tm1.2Nyf>/Abcb5<tm1.2Nyf> PMID:25030174
- Agpat3 (1-acylglycerol-3-phosphate O-acyltransferase 3): Agpat3<tm1a(EUCOMM)Wtsi>/Agpat3<tm1a(EUCOMM)Wtsi> PMID:28578316
- Agtpbp1 (ATP/GTP binding protein 1): Agtpbp1<pcd-5J>/Agtpbp1<pcd-5J> PMID:16465590
- Aipl1 (aryl hydrocarbon receptor-interacting protein-like 1): Aipl1<tm1Visu>/Aipl1<tm1Visu> PMID:15365178
- Atf6 (activating transcription factor 6): Atf6<tm1.1Rjk>/Atf6<tm1.1Rjk> PMID:26029869
- Bbs4 (Bardet-Biedl syndrome 4): Bbs4<Gt1Nk>/Bbs4<Gt1Nk> PMID:16794820
- C1qtnf5 (C1q and tumor necrosis factor related protein 5): C1qtnf5<tm1.1Itl>/C1qtnf5<+> PMID:21349921
- Cc2d2a (coiled-coil and C2 domain containing 2A): Cc2d2a<tm1Asw>/Cc2d2a<tm1Asw> PMID:24947469
- Ccdc66 (coiled-coil domain containing 66): Ccdc66<Gt(E021F10)Wrst>/Ccdc66<Gt(E021F10)Wrst> PMID:21680557
- Crb1 (crumbs family member 1, photoreceptor morphogenesis associated): Crb1<rd8>/Crb1<rd8> PMID:12915475; Crb1<em3Jnk>/Crb1<em3Jnk> PMID:32620864; Crb1<em4Jnk>/Crb1<em4Jnk> PMID:32620864
- Crx (cone-rod homeobox): Crx<tm1Clc>/Crx<tm1Clc> PMID:15676071
- Cyp4v3 (cytochrome P450, family 4, subfamily v, polypeptide 3): Cyp4v3<em1Xsu>/Cyp4v3<em1Xsu> PMID:35230417
- Epg5 (ectopic P-granules 5 autophagy tethering factor): Epg5<tm1Ygz>/Epg5<tm1Ygz> PMID:27715390
- Fscn2 (fascin actin-bundling protein 2): Fscn2<em1Fhan>/Fscn2<em1Fhan> PMID:30082328
- Lmo7 (LIM domain only 7): Lmo7<tm1Tilg>/Lmo7<tm1Tilg> PMID:12761045
- Mitf (melanogenesis associated transcription factor): Mitf<mi-di>/Mitf<mi-di> PMID:4092923
- Mp (micropinna microphthalmia): Mp/Mp<+> PMID:24348270; Mp/Mp PMID:24348270
- nr (nervous): nr/nr PMID:1196386
- Pcare (photoreceptor cilium actin regulator): Pcare<tm1Kpal>/Pcare<tm1Kpal> PMID:25616964
- Prph2 (peripherin 2): Prph2<Rd2>/Prph2<+> PMID:3830736
- Ptpn6 (protein tyrosine phosphatase, non-receptor type 6): Ptpn6<me-v>/Ptpn6<me-v> PMID:16505059
- Rdh13 (retinol dehydrogenase 13 (all-trans and 9-cis)): Rdh13<tm1Xuxn>/Rdh13<tm1Xuxn> PMID:22605914
- Reep6 (receptor accessory protein 6): Reep6<em1Ruch>/Reep6<em1Ruch> PMID:27889058
- Rorb (RAR-related orphan receptor beta): Rorb<hstp-2J>/Rorb<hstp-2J> PMID:37300435
- Rpgr (retinitis pigmentosa GTPase regulator): Rpgr<tm1Wbrg>/Rpgr<tm1Wbrg> PMID:20007830
- Rs1 (retinoschisis (X-linked, juvenile) 1 (human)): Rs1<tmgc1>/Rs1<tmgc1> PMID:16088326
- Ttc8 (tetratricopeptide repeat domain 8): Ttc8<tm1Reed>/Ttc8<tm1Reed> PMID:21646512
- Tub (TUB bipartite transcription factor): Tub<tub>/Tub<tub> PMID:7612867
- Tulp1 (TUB like protein 1): Tulp1<tm1Pjn>/Tulp1<tm1Pjn> PMID:10607826
- Uchl3 (ubiquitin carboxyl-terminal esterase L3 (ubiquitin thiolesterase)): Uchl3<tm1Tilg>/Uchl3<tm1Tilg> PMID:16816367

Further genes annotated to more specific terms (40):
Arl6 Asic3 Asrgl1 Atp1b2 Bbs1 Bbs10 Bbs7 Cep290 Cep78 Clcn2 Clcn3 Clcn7 Cln8 Cnga1 Gucy2e Hsp90aa1 Impg2 Irs2 Kcnb1 Kcnv2 Lamb2 Lca5 Mtnr1a Nmnat1 Nphp1
Oat Pank2 Pde6a Pfdn5 Ppargc1a Prom1 rd22 Rho Rp1 Rpe65 Rpgrip1 Sdccag8 Stra6 Syne2 Ush2a

Identifier: MP:0003730
Synonyms: abnormal photoreceptor inner segments
Parent terms: is a abnormal retina photoreceptor morphology
Child terms with annotated genes: abnormal retina cone cell inner segment morphology (4); abnormal retina rod cell inner segment morphology (5); photoreceptor inner segment degeneration (15); disorganized photoreceptor inner segment (10); short photoreceptor inner segment (26); absent photoreceptor inner segment (5)
